Organism: Drosophila melanogaster
Source: FlyBase gene groups

Members (8):
- CG14297 (uncharacterized protein)
- csw (corkscrew)
- primo-1 (primo-1)
- primo-2 (primo-2)
- PTP-ER (Protein tyrosine phosphatase-ERK/Enhancer of Ras1)
- Ptp61F (Protein tyrosine phosphatase 61F)
- Ptpmeg (Protein tyrosine phosphatase Meg)
- Ptpmeg2 (Protein tyrosine phosphatase Meg2)

Gene group: Cytosolic protein tyrosine phosphatases (CPTP)
Identifier: FBgg0000267
Parent terms: subgroup of Protein tyrosine phosphatases (PTP)
